abnormal interscapular fat pad morphology
Mus musculus, Mouse Genome Informatics, Mammalian Phenotype annotations of single-gene genotypes

any structural anomaly of the encapsulated adipose tissue located between the scapulae

Identifier: MP:0006320
Synonyms: abnormal interscapular fat depot morphology
Parent terms: is a abnormal fat pad morphology
Child terms with annotated genes: increased interscapular fat pad weight (7); decreased interscapular fat pad weight (15)

Genes whose perturbation gives this phenotype (6):
- Npr3 (natriuretic peptide receptor 3): Npr3<tm1Unc>/Npr3<tm1Unc> PMID:22307324
- Nbea (neurobeachin): Nbea<Gt(RRK418)Byg>/Nbea<Gt(RRK418)Byg> PMID:19723784; Nbea<Tg(GH1)240BNec>/Nbea<Tg(GH1)240BNec> PMID:15071111
- Cdkn1c (cyclin dependent kinase inhibitor 1C): Cdkn1c<tm1Sje>/Cdkn1c<+> PMID:26963625
- Twist2 (twist basic helix-loop-helix transcription factor 2): Twist2<tm1(cre)Dor>/Twist2<tm1(cre)Dor> PMID:12553906
- Ap1s2 (adaptor-related protein complex 1, sigma 2 subunit): Ap1s2<tm1Pschu>/Ap1s2<tm1Pschu> PMID:24928897; Ap1s2<tm1Pschu>/Y PMID:24928897
- Lipa (lipase A, lysosomal acid type): Lipa<tm1Hodu>/Lipa<tm1Hodu> PMID:11290820

Further genes annotated to more specific terms (20):
Lpin1, Lep, Ghr, Rps9, Pnpla2, Taf7l, Plin1, Rps6kb1, Brd2, Id2, Gnas, Nr1h4, Rbl1, Bscl2, Hdc, Ppard, Pparg, Ptpn1, Gcgr, Sprtn
